GO term: mRNA regulatory element binding translation repressor activity
Species: Escherichia coli K-12
Database: Gene Ontology annotations
Description: Antagonizes the ribosome-mediated translation of mRNA into a polypeptide via direct binding (through a selective and non-covalent interaction) to nucleic acid.
Identifier: GO:0000900
Synonyms: translation repressor activity, mRNA regulatory element binding
Parent terms: is a translation repressor activity
Aspect: molecular function
Evidence codes: IDA direct assay; IMP mutant phenotype

Genes annotated directly (3):
- thrS (threonine--tRNA ligase): enables, IDA PMID:2207165
- rpsD (30S ribosomal subunit protein S4): enables, IMP PMID:2112408
- rplT (50S ribosomal subunit protein L20): enables, IDA PMID:1453449
